# regulation of neuron differentiation (GO:0045664)

Organism: Caenorhabditis elegans
Source: WormEnrichr library GO Biological Process 2018
Set type: genes annotated to a Gene Ontology biological process

Genes (14):
cbp-1, cmk-1, egl-43, exc-7, ham-2, hda-4, hlh-14, hlh-2, pag-3, tax-2, tax-4, ttx-3, unc-3, unc-75
